Organism: Homo sapiens
Source: Human Phenotype Ontology gene annotations

Genes with this phenotype in their diseases (1):
- SORD (sorbitol dehydrogenase): neuronopathy, distal hereditary motor, autosomal recessive 8 (OMIM:618912, 10/10)

Phenotype: Elevated circulating sorbitol concentration
An concentration of sorbitol in the blood circulation is above the upper limit of normal.
Identifier: HP:0033124
Synonyms: Increased serum sorbitol concentration
Parent terms: is a Abnormal circulating sugar alcohol concentration
